GO term: amino acid:proton symporter activity
Species: Bos taurus
Database: Gene Ontology annotations
Description: Enables the transfer of a solute or solutes from one side of a membrane to the other according to the reaction: amino acid(out) + H+(out) = amino acid(in) + H+(in).
Identifier: GO:0005280
Synonyms: hydrogen:amino acid symporter activity
Parent terms: is a amino acid:monoatomic cation symporter activity; is a solute:proton symporter activity
Child terms with annotated genes: proline:proton symporter activity (2)
Aspect: molecular function
Evidence codes: IBA biological aspect of ancestor; IEA electronic annotation; ISS sequence or structural similarity

Genes annotated directly (3):
- SLC25A22 (solute carrier family 25 member 22): enables, ISS; IEA
- SLC36A1 (solute carrier family 36 member 1): enables, IEA
- SLC36A2 (solute carrier family 36 member 2): enables, IBA; IEA
